Organism: Homo sapiens
Source: GeneSigDB
Tissue: Lung not cancer
Study organism: Human
Platform: multiple platforms
Source paper: PMID 16166618, SuppTable51

Genes (74):
ATP6V0D2 SLC19A3 NPM1 SLC26A11 EPB41L5 CAMP RAB11FIP5 SDC2 CD69 CLEC5A RPS17 FGR NONO TREM2 CADPS2 GCLC ADGRE1 PDE4B THBS1 CSTB TGFBR1 MMP12 WWTR1 FLT1 SLC7A11
IGF1 CELSR1 TEX14 ITIH5 ASRGL1 CXADR NFIA DAB2 HSD11B1 PRXL2A BASP1 CCL2 CYGB PDGFD PIR RGS2 GSR OASL BCAT1 CCL20 ENPP5 CHKA DNAJC5B PLEKHB1 SELPLG
SECTM1 BCL2L11 ARHGAP24 FCN1 ITSN1 SPP1 RND3 KCNJ5 PLA2G7 CLN8 GBP2 SLC39A11 NR4A2 MYOZ1 TMEM273 TDRD9 CCR5 DNASE2B RPS6KA2 GATM FAM20C CYP1B1 TPBG C2

Signature: Lung_not_cancer_Woodruff05_81genes
SuppTable 5: Comparison of models so as to determine whether the gene expression changes in alveolar macrophages from smokers mirror those observed in mouse
models of emphysema
